GO term: amylo-alpha-1,6-glucosidase activity
Species: Escherichia coli K-12
Database: Gene Ontology annotations
Description: Catalysis of the hydrolysis of (1->6)-alpha-D-glucosidic branch linkages in glycogen phosphorylase limit dextrin. Limit dextrin is the highly branched core that remains after exhaustive treatment of glycogen with glycogen phosphorylase. It is formed because these enzymes cannot hydrolyze the (1->6) glycosidic linkages present.
Identifier: GO:0004135
Synonyms: amylo-1,6-glucosidase activity
Parent terms: is a alpha-glucosidase activity
Aspect: molecular function
Evidence codes: IBA biological aspect of ancestor; IDA direct assay; IEA electronic annotation

Genes annotated directly (1):
- glgX (limit dextrin alpha-1,6-glucohydrolase): enables, IDA PMID:15687211; IEA; IBA
